# muscle tissue morphogenesis

Organism: Homo sapiens
Source: Harmonizome dataset GO Biological Process Annotations 2025
Set type: biological process
Association: gene-biological process associations from curated gene annotations
Measurement: association by literature curation

The process in which the anatomical structures of muscle tissue are generated and organized. Muscle tissue consists of a set of cells that are part of an organ and carry out a contractive function. (Gene Ontology, GO_0060415)

Genes (18):
ACTC1, ANKRD1, BMP2, BMP4, EFEMP2, HEY2, MYL11, MYLK, MYLK2, NKX2-5, NOTCH1, PROX1, TBX1, TBX20, TCAP, TGFBR3, TTR, ZFPM1

Link: http://amigo.geneontology.org/amigo/term/GO:0060415
